Organism: Rattus norvegicus
Source: Alliance of Genome Resources disease annotations
Evidence codes: IEA electronic annotation

Associated genes (2):
- Ctps1 (CTP synthase 1): marker via orthology, IEA based on CTPS1 (Hsa)
- Ccnd1 (cyclin D1): implicated via orthology, IEA based on CCND1 (Hsa)

Further genes annotated to more specific terms (70):
Ptch1 Nos3 Gstm1 Mill1 Mir132 Cyp2e1 Vegfa Tet2 Snrpepl2 Snrpd1 Flt1 Trpa1 Tnfaip3 Fgfr4 Spen Map2k4 Snrpg Ccnd2 LOC100911252 Xpc Jak2 Kdr Gstm2 Dab2ip Mir222
Csf1r Mir154 Stat3 Ddr2 Erbb3 Ezh2 Tp53 Efnb2 Bcl2 Mapk14 Mst1r Snrpel1 Rad52 Muc5b Xrcc1 Mir423 Tert Fosl2 Fubp1 Atm Kmt2c Src Mir196a2 Calr Gpx1
Snrpe Snrpf Cxcr4 Grin2a Brca1 LOC120100604 Kdm3a Nos2 Ppia Clptm1l Mir31 Wrap53 Snrpgl1 Cd163 Ppial4d Arid1a Cr2 Atr Chrna5 Rac1

Disease: nasopharyngeal disease
Pathological processes involving the NASOPHARYNX.
Identifier: DOID:9561
Synonyms: Diseases of Nasopharynx; nasopharyngeal diseases; Nasopharynx Disease; Nasopharynx Diseases
Parent terms: is a Pharyngeal Diseases; is a upper respiratory tract disease
Child terms with annotated genes: nasopharyngitis (1); Nasopharyngeal Neoplasms (69)
